regulation of protein localization to membrane
Caenorhabditis elegans, Gene Ontology annotations

Any process that modulates the frequency, rate or extent of protein localization to membrane.

Identifier: GO:1905475
Synonyms: regulation of protein localisation in membrane; regulation of protein localization in membrane
Parent terms: is a regulation of protein localization; is a regulation of cellular localization
Regulates: regulates protein localization to membrane
Child terms with annotated genes: regulation of protein localization to plasma membrane (9); regulation of protein localization to ciliary membrane (2); regulation of receptor clustering (1); regulation of protein localization to basolateral plasma membrane (4); negative regulation of protein localization to membrane (2); positive regulation of protein localization to membrane (8)
Aspect: biological process
Evidence codes: IBA biological aspect of ancestor

Genes annotated directly (3):
- lon-2 (LONg): involved in, IBA
- C03H12.1 (PITH domain-containing protein;Thioredoxin domain-containing protein): involved in, IBA
- gpn-1 (GlyPicaN): involved in, IBA

Further genes annotated to more specific terms (16):
- arf-6 (ADP-ribosylation factor 6)
- ath-1 (palmitoyl-protein hydrolase)
- T02G5.3 (EF-hand domain-containing protein)
- cnt-1 (ANK_REP_REGION domain-containing protein;Arf-GAP with coiled-coil, ANK repeat and PH domain-containing protein 2;Truncated cnt-1)
- cgt-2 (Ceramide glucosyltransferase 2)
- nrx-1 (Neurexin-3-beta)
- cbd-1 (Chitin-binding domain protein cbd-1)
- egg-2 (LDL receptor repeat-containing protein egg-2)
- F41H10.4 (GRIP domain-containing protein)
- cgt-1 (Ceramide glucosyltransferase 1)
- cgt-3 (Ceramide glucosyltransferase 3)
- F19C7.8 (SH3 domain-containing protein)
- bbs-8 (Tetratricopeptide repeat protein 8)
- egg-1 (LDL receptor repeat-containing protein egg-1)
- sgk-1 (Serine/threonine-protein kinase sgk-1)
- unc-43 (Calcium/calmodulin-dependent protein kinase II association-domain domain-containing protein;Calcium/calmodulin-dependent protein kinase type II)
